mammary placode formation
Mus musculus, Gene Ontology annotations

The developmental process in which the mammary placode forms. The mammary placode is a transient lens shaped structure that will give rise to the mammary bud proper.

Identifier: GO:0060596
Parent terms: is a ectodermal placode formation; part of mammary gland formation
Aspect: biological process
Evidence codes: IDA direct assay; IEA electronic annotation; IGI genetic interaction; IMP mutant phenotype

Genes annotated directly (4):
- Lrp6 (low density lipoprotein receptor-related protein 6): acts upstream of or within, IMP (results in formation of mammary gland) PMID:19503830
- Nrg3 (neuregulin 3): acts upstream of or within, IMP (results in formation of embryo) PMID:10723730
- Tbx3 (T-box 3): acts upstream of or within, IGI with Tbx2 (results in formation of mammary gland) PMID:16222716; IDA PMID:17071745 | involved in, IEA
- Tbx2 (T-box 2): acts upstream of or within, IGI with Tbx3 (results in formation of mammary gland) PMID:16222716 | involved in, IEA
